Curated Gene Ontology annotations of one organism
Evidence codes: ISS sequence or structural similarity

cytochrome-c oxidase activity (molecular function, GO:0004129)
- MT-CO2 (Cytochrome c oxidase subunit 2): enables, ISS; contributes to, ISS

mitochondrial inner membrane (cellular component, GO:0005743)
- MT-CO2: located in, ISS

respiratory chain complex IV (cellular component, GO:0045277)
- MT-CO2: part of, ISS

Organism: Perognathus flavus
